# rab6

Organism: Homo sapiens
Source: Harmonizome dataset GeneRIF Biological Term Annotations
Set type: biological term
Association: gene-biological term associations from literature-supported statements describing functions of genes
Measurement: association by literature curation

Genes (13):
- MYO5A (myosin VA)
- RAB39B (RAB39B, member RAS oncogene family)
- YIPF5 (Yip1 domain family member 5)
- DYNLRB1 (dynein light chain roadblock-type 1)
- RAB6A (RAB6A, member RAS oncogene family)
- CLTC (clathrin heavy chain)
- ZW10 (zw10 kinetochore protein)
- RINT1 (RAD50 interactor 1)
- RAB2A (RAB2A, member RAS oncogene family)
- ADRB2 (adrenoceptor beta 2)
- RAB6B (RAB6B, member RAS oncogene family)
- COPA (coat protein complex I subunit alpha)
- RAB14 (RAB14, member RAS oncogene family)
